Gene set: HP_LOW_INSERTION_OF_COLUMELLA
Species: Homo sapiens
Database: MSigDB 2026.2.Hs, Human Phenotype Ontology
Description: Low insertion of columella. Insertion of the posterior columella below the nasal base. [PMID:19152422]
Exact source: HP:0010763

Members (8):
- ALG9 (ALG9 alpha-1,2-mannosyltransferase)
- CDK4 (cyclin dependent kinase 4)
- MADD (MAP kinase activating death domain)
- RHOBTB2 (Rho related BTB domain containing 2)
- SMG9 (SMG9 nonsense mediated mRNA decay factor)
- TEFM (transcription elongation factor, mitochondrial)
- TGDS (TDP-glucose 4,6-dehydratase)
- TSPEAR (thrombospondin type laminin G domain and EAR repeats)
